STAT1 (part 2 of 4)
Homo sapiens, Harmonizome dataset ENCODE Transcription Factor Targets

signal transducer and activator of transcription 1, 91kDa. The protein encoded by this gene is a member of the STAT protein family. In response to cytokines and growth factors, STAT family members are phosphorylated by the receptor associated kinases, and then form homo- or heterodimers that translocate to the cell nucleus where they act as transcription activators. This protein can be activated by various ligands including interferon-alpha, interferon-gamma, EGF, PDGF and IL6. This protein mediates the expression of a variety of genes, which is thought to be important for cell viability in response to different cell stimuli and pathogens. Two alternatively spliced transcript variants encoding distinct isoforms have been described. [provided by RefSeq, Jul 2008] (NCBI Entrez Gene Database, 6772)

Link: http://www.ncbi.nlm.nih.gov/gene/6772
Set type: transcription factor
Association: target gene-transcription factor associations by binding of transcription factor near transcription start site of gene
Measurement: transcription factor DNA-binding by ChIP-seq

Genes, continued:
EIF3J, EIF3K, EIF3L, EIF3M, EIF4A1, EIF4A2, EIF4A3, EIF4B, EIF4E, EIF4E2, EIF4EBP1, EIF4EBP2, EIF4EBP3, EIF4ENIF1, EIF4G1, EIF4G2, EIF4G3, EIF4H, EIF5, EIF5A, EIF5B, EIF6, EIPR1, ELAC1, ELAC2,
ELAPOR1, ELAVL1, ELAVL3, ELF1, ELF3, ELF5, ELFN2, ELK1, ELK4, ELL, ELL2, ELL3, ELMO1, ELMO2, ELMOD2, ELMOD3, ELN, ELOA, ELOA2, ELOB, ELOC, ELOF1, ELOVL1, ELOVL3, ELOVL5,
ELOVL6, ELOVL7, ELP1, ELP2, ELP3, ELP4, ELP5, ELP6, EMC1, EMC10, EMC2, EMC3, EMC4, EMC6, EMC7, EMC8, EMC9, EMD, EME1, EME2, EMG1, EMID1, EML2, EML3, EML4,
EML6, EMP3, EMSY, EMX1, ENC1, ENDOD1, ENDOG, ENDOV, ENG, ENGASE, ENKD1, ENKUR, ENO1, ENO1-AS1, ENO2, ENO3, ENO4, ENOPH1, ENOX2, ENPP2, ENPP4, ENSA, ENTPD3-AS1, ENTPD4, ENTPD5,
ENTPD6, ENTPD7, ENTR1, ENTREP3, ENY2, EOGT, EOLA1, EOLA2, EOMES, EP300, EP400, EP400P1, EPAS1, EPB41, EPB41L2, EPB41L4A, EPB41L4A-AS1, EPB41L4B, EPB41L5, EPC1, EPC2, EPCIP-AS1, EPDR1, EPG5, EPHA3,
EPHA4, EPHA6, EPHB1, EPHB3, EPHB6, EPHX2, EPM2A, EPM2AIP1, EPN1, EPN2, EPOP, EPRS1, EPS15, EPS15L1, EPS8, EPSTI1, ERAL1, ERAP1, ERBB2, ERBIN, ERC1, ERCC1, ERCC2, ERCC3, ERCC4,
ERCC5, ERCC6, ERCC6L2, ERCC6L2-AS1, ERCC8, EREG, ERF, ERG28, ERGIC1, ERGIC2, ERGIC3, ERH, ERI1, ERI2, ERI3, ERICH1, ERICH3, ERICH6, ERLEC1, ERLIN1, ERLIN2, ERMAP, ERMARD, ERMN, ERMP1,
ERN1, ERO1A, ERO1B, ERP29, ERP44, ERRFI1, ERV3-1, ERVK13-1, ESAM, ESCO1, ESCO2, ESD, ESF1, ESPL1, ESPNL, ESR1, ESR2, ESRP2, ESRRA, ESS2, ESYT1, ESYT2, ETAA1, ETF1, ETFA,
ETFB, ETFDH, ETFRF1, ETHE1, ETNK1, ETS2, ETV2, ETV3, ETV5, ETV6, ETV7, EVA1B, EVC, EVI2A, EVI2B, EVI5L, EVL, EWSR1, EXD1, EXD2, EXD3, EXO1, EXO5, EXOC1, EXOC2,
EXOC3, EXOC3-AS1, EXOC3L1, EXOC4, EXOC5, EXOC6B, EXOC7, EXOC8, EXOG, EXOSC1, EXOSC10, EXOSC2, EXOSC3, EXOSC4, EXOSC5, EXOSC6, EXOSC7, EXOSC8, EXOSC9, EXPH5, EXT1, EXT2, EXTL2, EXTL3, EYA3,
EZH1, EZH2, EZR, F11R, F2R, F5, FAABTP, FAAH2, FAAP100, FAAP24, FABP5, FABP5P3, FABP6, FADD, FADS1, FADS2, FADS3, FAF1, FAF2, FAH, FAHD1, FAHD2A, FAIM, FAM107A, FAM110A,
FAM111A, FAM111B, FAM114A2, FAM117A, FAM117B, FAM120A, FAM120AOS, FAM120B, FAM120C, FAM131A, FAM131C, FAM133B, FAM135A, FAM13A, FAM13B, FAM149B1, FAM156A, FAM161A, FAM161B, FAM162A, FAM167A, FAM167B, FAM168A, FAM168B, FAM170B,
FAM171B, FAM174A, FAM174B, FAM174C, FAM177A1, FAM185A, FAM193B, FAM199X, FAM204A, FAM20B, FAM216A, FAM217B, FAM218A, FAM219A, FAM219B, FAM220A, FAM221A, FAM221B, FAM222A, FAM222B, FAM227B, FAM229B, FAM234A, FAM234B, FAM241A,
FAM241B, FAM24B, FAM24B-CUZD1, FAM32A, FAM3A, FAM3C, FAM43A, FAM47E, FAM50B, FAM53A, FAM53B, FAM53C, FAM66B, FAM66C, FAM76A, FAM76B, FAM78A, FAM78B, FAM81A, FAM86C1P, FAM86C2P, FAM86DP, FAM86EP, FAM86FP, FAM86HP,
FAM89B, FAM8A1, FAM91A1, FAN1, FANCA, FANCB, FANCC, FANCD2, FANCE, FANCF, FANCG, FANCI, FANCL, FANCM, FANK1, FAR1, FARP2, FARS2, FARSA, FARSB, FAS, FAS-AS1, FASN, FASTK, FASTKD1,
FASTKD2, FASTKD3, FASTKD4, FASTKD5, FAU, FBF1, FBH1, FBL, FBN1, FBXL12, FBXL13, FBXL14, FBXL15, FBXL17, FBXL18, FBXL19, FBXL19-AS1, FBXL20, FBXL3, FBXL4, FBXL5, FBXL6, FBXL8, FBXL9P, FBXO10,
FBXO11, FBXO15, FBXO16, FBXO17, FBXO2, FBXO21, FBXO22, FBXO24, FBXO25, FBXO27, FBXO28, FBXO3, FBXO30, FBXO31, FBXO33, FBXO34, FBXO36, FBXO38, FBXO4, FBXO42, FBXO43, FBXO44, FBXO45, FBXO46, FBXO48,
FBXO5, FBXO6, FBXO7, FBXO8, FBXO9, FBXW11, FBXW2, FBXW4, FBXW5, FBXW7, FBXW8, FBXW9, FCER2, FCF1, FCHO1, FCHO2, FCHSD1, FCHSD2, FCMR, FCRL4, FCRLA, FCSK, FDFT1, FDPS, FDX1,
FDX2, FDXACB1, FDXR, FECH, FEM1A, FEM1B, FEM1C, FEN1, FER, FERMT2, FERMT3, FERRY3, FES, FEZ1, FEZ2, FFAR1, FFAR2, FGD2, FGD6, FGF11, FGF14-IT1, FGF18, FGF2, FGF22, FGF8,
FGF9, FGFBP3, FGFR1OP2, FGFRL1, FGGY, FGL1, FGL2, FGR, FH, FHIP1A, FHIP1B, FHIP2A, FHIP2B, FHIT, FHOD1, FIBP, FICD, FIG4, FIGLA, FIGNL1, FIMP1, FIP1L1, FIRRM, FIS1, FITM2,
FIZ1, FJX1, FKBP10, FKBP11, FKBP14, FKBP15, FKBP1A, FKBP1A-SDCBP2, FKBP2, FKBP3, FKBP4, FKBP5, FKBP7, FKBP8, FKBPL, FKTN, FLAD1, FLCN, FLI1, FLII, FLJ13224, FLJ21408, FLJ30679, FLJ33534, FLJ36777,
FLJ37035, FLJ42351, FLJ45079, FLNA, FLNB, FLOT2, FLRT3, FLT3LG, FLVCR1, FLVCR1-DT, FLVCR2, FLYWCH1, FLYWCH2, FMC1, FMNL1, FMNL2, FMNL3, FMO4, FMO5, FMR1, FN1, FN3KRP, FNBP1, FNBP4, FNDC11,
FNDC3A, FNDC3B, FNDC5, FNDC8, FNIP1, FNTA, FNTB, FOS, FOSB, FOSL1, FOSL2, FOXA1, FOXA3, FOXD2, FOXH1, FOXJ2, FOXJ3, FOXK1, FOXK2, FOXM1, FOXN2, FOXN3, FOXO1, FOXO3, FOXO4,
FOXP1, FOXP4, FOXRED1, FOXRED2, FOXS1, FPGS, FPGT, FPGT-TNNI3K, FRA10AC1, FRAS1, FRAT1, FRAT2, FRG1, FRG1BP, FRMD6-AS1, FRMD8, FRRS1, FRS2, FRS3, FRY, FRYL, FSAF1, FSBP, FSCN1, FSD1L,
FSD2, FSIP1, FTCDNL1, FTH1, FTL, FTO, FTSJ1, FTSJ3, FTX, FUBP1, FUBP3, FUCA1, FUCA2, FUNDC1, FUNDC2, FURIN, FUS, FUT2BP, FUT4, FUT8, FUZ, FXN, FXR1, FXR2, FXYD2,
FXYD3, FXYD5, FXYD7, FYCO1, FYN, FYRD1, FYTTD1, FZD1, FZD2, FZD3, FZD5, FZD7, FZD8, FZD9, FZR1, G0S2, G2E3, G3BP1, G3BP2, G6PC3, G6PD, GAA, GAB1, GAB2, GAB3,
GABARAP, GABARAPL1, GABARAPL2, GABPA, GABPB1, GABPB1-IT1, GABPB2, GABRB2, GAD1, GADD45A, GADD45B, GADD45G, GADD45GIP1, GAK, GALC, GALE, GALK1, GALK2, GALNS, GALNT10, GALNT11, GALNT18, GALNT2, GALNT4, GALNT5,
GALNT6, GALNT7, GALT, GAN, GANAB, GANC, GAPDH, GAPVD1, GAR1, GAREM1, GARIN1A, GARIN5A, GARRE1, GARS1, GART, GAS1, GAS2, GAS2L3, GAS5, GATA3, GATAD1, GATAD2A, GATAD2B, GATB, GATC,
GATD1, GATD3, GATM, GBA1, GBA1LP, GBA2, GBE1, GBF1, GBP3, GBP4, GBP5, GCA, GCAT, GCC1, GCC2, GCDH, GCFC2, GCG, GCH1, GCHFR, GCLC, GCLM, GCN1, GCNA, GCNT3,
GCSAM, GCSH, GDAP1, GDAP2, GDE1, GDF9, GDI1, GDI2, GDNF, GDPD1, GDPD5, GDPGP1, GEM, GEMIN2, GEMIN4, GEMIN5, GEMIN6, GEMIN7, GEMIN8, GEMIN8P4, GEN1, GET3, GET4, GFER, GFI1,
GFI1B, GFM1, GFM2, GFOD1, GFOD2, GFPT1, GFUS, GGA1, GGA2, GGA3, GGACT, GGCT, GGCX, GGH, GGN, GGNBP2, GGPS1, GGT7, GH1, GH2, GHDC, GHITM, GHRL, GID4, GID8,
GIGYF2, GIMAP2, GIMAP5, GIMAP6, GIMAP8, GIN1, GINM1, GINS1, GINS2, GINS3, GINS4, GIPC1, GIPR, GIT1, GIT2, GJD3, GK, GK5, GLA, GLB1, GLB1L, GLCCI1, GLCE, GLDC, GLE1,
GLG1, GLI1, GLI4, GLIPR1, GLIPR1L1, GLIPR1L2, GLIS2, GLMN, GLMP, GLO1, GLOD4, GLRX, GLRX2, GLRX3, GLRX5, GLS, GLS2, GLT1D1, GLT8D1, GLTP, GLTPD2, GLUD1, GLUL, GLYCTK, GLYR1,
GM2A, GMCL1, GMDS, GMEB1, GMEB2, GMFB, GMFG, GMIP, GMNN, GMPPA, GMPPB, GMPR, GMPR2, GMPS, GNA11, GNA12, GNA13, GNA15, GNAI2, GNAI3, GNAL, GNAS-AS1, GNB1, GNB1L, GNB2,
GNB4, GNG10, GNG11, GNG2, GNG3, GNG5, GNG7, GNG8, GNGT2, GNL2, GNL3, GNL3L, GNPAT, GNPDA1, GNPDA2, GNPNAT1, GNPTAB, GNPTG, GNRHR2, GNS, GOLGA1, GOLGA2, GOLGA4, GOLGA5, GOLGA7,
GOLGA8A, GOLGA8B, GOLGB1, GOLIM4, GOLM2, GOLPH3, GOLPH3L, GOLT1B, GON4L, GON7, GOPC, GORAB, GORASP1, GORASP2, GOSR1, GOSR2, GOT1, GOT2, GPAA1, GPALPP1, GPAM, GPAT4, GPATCH1, GPATCH11, GPATCH2,
GPATCH2L, GPATCH3, GPATCH4, GPATCH8, GPBP1, GPBP1L1, GPC2, GPC5, GPCPD1, GPD1L, GPD2, GPER1, GPHN, GPHRB, GPI, GPKOW, GPN1, GPN2, GPN3, GPR107, GPR108, GPR132, GPR137, GPR137B, GPR137C,
GPR142, GPR148, GPR15, GPR150, GPR153, GPR155, GPR156, GPR157, GPR15LG, GPR176, GPR18, GPR180, GPR183, GPR19, GPR3, GPR55, GPR63, GPR65, GPR84, GPRC5B, GPRC5C, GPRIN1, GPS1, GPS2, GPSM2,
GPX1, GPX4, GPX8, GRAMD1A, GRAMD1C, GRAMD2A, GRAP2, GRB2, GRB7, GRHL1, GRHPR, GRIA4, GRIN2A, GRIN3B, GRINA, GRIPAP1, GRK2, GRK3, GRK4, GRK5, GRK6, GRN, GRPEL1, GRPEL2, GRPR,
GRSF1, GRWD1, GSAP, GSDMC, GSDMD, GSDME, GSE1, GSK3A, GSK3B, GSPT1, GSPT2, GSR, GSS, GSTA4, GSTCD, GSTK1, GSTM2, GSTM4, GSTO1, GSTO2, GSTP1, GSTT1, GSTZ1, GTF2A1, GTF2A2,
GTF2B, GTF2E1, GTF2E2, GTF2F1, GTF2F2, GTF2H1, GTF2H2C, GTF2H2C_2, GTF2H3, GTF2H5, GTF2I, GTF2IRD1, GTF3A, GTF3C1, GTF3C2, GTF3C3, GTF3C4, GTF3C5, GTF3C6, GTPBP1, GTPBP10, GTPBP2, GTPBP3, GTPBP4, GTPBP8,
GTSE1, GTSE1-DT, GUCD1, GUCY1A1, GUCY1B1, GUCY2EP, GUF1, GUK1, GUSB, GUSBP1, GUSBP11, GUSBP5, GXYLT1, GYG1, GYPC, GYS1, H1-10, H1-10-AS1, H1-2, H1-3, H1-4, H1-5, H1-9P, H2AC11, H2AC12,
H2AC13, H2AC14, H2AC15, H2AC16, H2AC17, H2AC20, H2AC21, H2AC25, H2AC4, H2AC6, H2AC7, H2AC8, H2AJ, H2AX, H2AZ1, H2AZ2, H2BC10, H2BC11, H2BC12, H2BC13, H2BC14, H2BC15, H2BC17, H2BC21, H2BC26,
H2BC3, H2BC4, H2BC5, H2BC7, H2BC8, H2BC9, H3-3A, H3-3B, H3C1, H3C10, H3C11, H3C12, H3C2, H3C3, H3C4, H3C6, H3C7, H3C8, H3P6, H4C1, H4C11, H4C12, H4C13, H4C16, H4C2,
H4C3, H4C4, H4C5, H4C6, H4C8, H4C9, H6PD, HAAO, HABP4, HACD2, HACD3, HACD4, HACE1, HACL1, HACL2, HADH, HADHA, HADHB, HAGH, HAGHL, HAPLN3, HAPSTR1, HARBI1, HARS1, HARS2,
HASPIN, HAT1, HAUS1, HAUS2, HAUS3, HAUS4, HAUS5, HAUS6, HAUS7, HAUS8, HAVCR2, HAX1, HBP1, HBQ1, HBS1L, HCFC1, HCFC1R1, HCFC2, HCG11, HCG18, HCG25, HCK, HCLS1, HCN3, HCRT,
HCRTR1, HCST, HDAC1, HDAC10, HDAC11, HDAC2, HDAC3, HDAC4, HDAC5, HDAC6, HDAC7, HDDC2, HDDC3, HDGF, HDGFL2, HDGFL3, HDHD2, HDHD3, HDHD5-AS1, HDIP1, HDLBP, HEATR1, HEATR3, HEATR5A, HEATR5B,
HEATR6, HEBP1, HEBP2, HECA, HECTD1, HECTD2, HECTD3, HECTD4, HEG1, HELB, HELLS, HELQ, HELZ, HELZ2, HEMK1, HEMK2, HENMT1, HERC1, HERC3, HERC4, HERC5, HERC6, HERPUD1, HERPUD2, HES1,
HES3, HES4, HES5, HES7, HEXA, HEXA-AS1, HEXB, HEXD, HEXIM1, HEXIM2, HEY1, HEY2, HGFAC, HGS, HGSNAT, HHAT, HIBADH, HIBCH, HIC1, HIF1A, HIF1A-AS2, HIF1AN, HIGD1A, HIGD2A, HIGD2B,
HIKESHI, HILPDA, HINFP, HINT1, HINT2, HINT3, HIP1, HIPK1, HIPK2, HIPK3, HIRA, HIRIP3, HIVEP1, HIVEP2, HJURP, HK2, HLA-DQA1, HLA-DRB5, HLA-E, HLA-H, HLA-L, HLCS, HLTF, HM13, HMBOX1,
HMBS, HMCES, HMG20A, HMG20B, HMGA1, HMGB1, HMGB2, HMGB3, HMGB3P1, HMGCL, HMGCR, HMGCS1, HMGN1, HMGN2, HMGN3, HMGN4, HMGN5, HMGXB3, HMGXB4, HMHB1, HMMR, HMOX1, HMOX2, HMSD, HNF1A-AS1,
HNF1B, HNRNPA0, HNRNPA1, HNRNPA1L2, HNRNPA1P10, HNRNPA2B1, HNRNPA3, HNRNPAB, HNRNPC, HNRNPD, HNRNPDL, HNRNPF, HNRNPH1, HNRNPH2, HNRNPH3, HNRNPK, HNRNPL, HNRNPLL, HNRNPM, HNRNPR, HNRNPU, HNRNPUL1, HNRNPUL2, HNRNPUL2-BSCL2, HOMER1,
HOMER2, HOMEZ, HOOK1, HOOK2, HOOK3, HOTAIRM1, HOXA1, HOXB2, HOXB4, HOXB5, HOXB7, HOXB9, HOXC10, HOXC4, HOXC5, HOXC6, HP1BP3, HPCAL1, HPD, HPDL, HPF1, HPN, HPRT1, HPS1, HPS3,
HPS4, HPS5, HPS6, HPX, HRAS, HRH1, HROB, HS1BP3, HS2ST1, HS3ST1, HS6ST1, HSBP1, HSBP1L1, HSCB, HSD11B1L, HSD17B10, HSD17B11, HSD17B12, HSD17B14, HSD17B4, HSD17B7, HSD52, HSDL1, HSDL2, HSF1,
HSF2, HSF2BP, HSF4, HSH2D, HSP90AA1, HSP90AB1, HSP90B1, HSPA13, HSPA14, HSPA1L, HSPA2, HSPA4, HSPA4L, HSPA5, HSPA6, HSPA8, HSPA9, HSPB1, HSPB6, HSPB8, HSPB9, HSPBAP1, HSPBP1, HSPD1, HSPE1,
HSPE1-MOB4, HSPG2, HSPH1, HTATIP2, HTATSF1, HTR5A, HTR7, HTR7P1, HTRA2, HTT, HTT-AS, HUS1, HUWE1, HVCN1, HYAL2, HYAL3, HYAL4, HYCC1, HYCC2, HYI, HYKK, HYOU1, HYPK, IAH1, IARS1,
IARS2, IBA57, IBTK, ICA1L, ICAM1, ICAM2, ICAM3, ICAM5, ICE1, ICE2, ICMT, ICOSLG, ID2, ID3, IDE, IDH1, IDH2, IDH3A, IDH3B, IDH3G, IDI1, IDNK, IDO1, IDS, IDUA,
IER2, IER3, IER3IP1, IER5, IER5L, IFFO1, IFFO2, IFI16, IFI27, IFI27L1, IFI27L2, IFI30, IFI35, IFI44, IFI44L, IFI6, IFIH1, IFIT1, IFIT2, IFIT3, IFIT5, IFITM1, IFITM2, IFITM3, IFNAR1,
IFNAR2, IFNGR1, IFNGR2, IFRD2, IFT122, IFT140, IFT172, IFT20, IFT22, IFT25, IFT27, IFT38, IFT43, IFT46, IFT52, IFT54, IFT56, IFT57, IFT70A, IFT70B, IFT74, IFT80, IFT81, IFT88, IGBP1,
IGDCC4, IGF1, IGF1R, IGF2BP3, IGF2R, IGFBP3, IGFBP4, IGFBP6, IGFLR1, IGHMBP2, IGSF8, IGSF9B, IK, IKBIP, IKBKB, IKBKE, IKZF1, IKZF2, IKZF3, IKZF4, IKZF5, IL10, IL10RA, IL10RB, IL12A,
IL12B, IL12RB1, IL15, IL15RA, IL17A, IL17D, IL17RA, IL17RB, IL17REL, IL18BP, IL18RAP, IL1A, IL1RAP, IL21R, IL22RA2, IL23A, IL24, IL27, IL27RA, IL2RB, IL2RG, IL32, IL3RA, IL4, IL40,
IL4I1, IL4R, IL6, IL6R, IL6ST, IL7, ILDR1, ILF2, ILF3, ILK, ILKAP, ILRUN, IMMP1L, IMMP2L, IMMT, IMP3, IMP4, IMPA1, IMPA2, IMPDH1, IMPDH2, INAFM1, INAVA, INCA1, INCENP,
INF2, ING1, ING2, ING3, ING4, ING5, INHBE, INIP, INKA1, INKA2, INO80, INO80B, INO80B-WBP1, INO80C, INO80D, INO80E, INPP1, INPP4A, INPP5A, INPP5B, INPP5D, INPP5E, INPP5F, INPP5K, INPPL1,
INSIG1, INSIG2, INSL6, INSM2, INSR, INSRR, INTS1, INTS10, INTS11, INTS12, INTS13, INTS14, INTS15, INTS2, INTS3, INTS4, INTS5, INTS6, INTS6L, INTS7, INTS8, INTS9, INVS, IP6K1, IP6K2,
IPCEF1, IPMK, IPO11, IPO13, IPO4, IPO7, IPO8, IPO9, IPPK, IQCB1, IQCC, IQCE, IQCH, IQCK, IQGAP1, IQGAP2, IQGAP3, IQSEC1, IQUB, IRAG1-AS1, IRAG2, IRAK1, IRAK1BP1, IRAK2, IRAK3,
IRAK4, IREB2, IRF1, IRF2, IRF2BP1, IRF2BP2, IRF2BPL, IRF3, IRF4, IRF5, IRF7, IRF8, IRF9, IRGM, IRGQ, IRS2, IRX5, ISCA1, ISCA2, ISCU, ISG15, ISG20, ISG20L2, ISLR2, ISOC1,
ISOC2, IST1, ISY1, ISY1-RAB43, ISYNA1, ITCH, ITFG1, ITFG2, ITGA1, ITGA3, ITGA4, ITGAL, ITGAV, ITGAX, ITGB1, ITGB1BP1, ITGB2, ITGB3, ITGB3BP, ITGB7, ITGB8, ITLN2, ITM2A, ITM2B, ITM2C,
ITPA, ITPK1, ITPK1-AS1, ITPKA, ITPKB, ITPKC, ITPR1, ITPR2, ITPR3, ITPRID2, ITPRIPL1, ITSN1, ITSN2, IVD, IVNS1ABP, IWS1, IZUMO1, IZUMO4, JADE1, JADE2, JAG1, JAGN1, JAK1, JAK2, JAK3,
JAKMIP1, JAM2, JAML, JARID2, JDP2, JHY, JKAMP, JMJD1C, JMJD4, JMJD6, JMJD7, JMJD7-PLA2G4B, JMJD8, JMY, JOSD1, JOSD2, JPT1, JPT2, JPX, JRK, JRKL, JTB, JUN, JUNB, JUND,
JUP, KANK1, KANK2, KANSL1L, KANSL2, KANSL3, KARS1, KAT2A, KAT2B, KAT5, KAT6A, KAT6B, KAT7, KAT8, KATNA1, KATNAL1, KATNB1, KATNBL1, KATNIP, KAZALD1, KAZN, KBTBD2, KBTBD3, KBTBD4, KBTBD6,
KBTBD7, KBTBD8, KCMF1, KCNA2, KCNAB2, KCNC3, KCNC4, KCND2, KCNE1, KCNE2, KCNG3, KCNH1, KCNH4, KCNH5, KCNH8, KCNIP2, KCNJ16, KCNJ2, KCNJ5-AS1, KCNK1, KCNK15, KCNMB2, KCNMB4, KCNN1, KCNN2,
KCNN3, KCNN4, KCNQ1OT1, KCNQ5, KCTD10, KCTD11, KCTD12, KCTD13, KCTD14, KCTD16, KCTD17, KCTD18, KCTD2, KCTD20, KCTD21, KCTD3, KCTD5, KCTD6, KCTD7, KCTD8, KCTD9, KDELR1, KDELR2, KDELR3, KDM1A,
KDM1B, KDM2A, KDM2B, KDM3A, KDM3B, KDM4A, KDM4B, KDM4C, KDM4D, KDM5A, KDM5B, KDM5C, KDM6A, KDM7A, KDM8, KDSR, KEAP1, KGD4, KHDC1, KHDC4, KHDRBS1, KHDRBS2, KHDRBS3, KHK, KHNYN,
KHSRP, KIAA0040, KIAA0232, KIAA0319, KIAA0319L, KIAA0513, KIAA0586, KIAA0753, KIAA0825, KIAA0930, KIAA1143, KIAA1191, KIAA1328, KIAA1549L, KIAA1586, KIAA1958, KIAA2013, KICS2, KIDINS220, KIF11, KIF13B, KIF14, KIF15, KIF16B, KIF18A,
KIF18B, KIF1B, KIF1C, KIF20A, KIF20B, KIF21A, KIF21B, KIF22, KIF23, KIF24, KIF26B, KIF27, KIF2A, KIF2C, KIF3A, KIF3B, KIF4A, KIF5B, KIF6, KIF9, KIFAP3, KIFBP, KIFC2, KIN, KIZ,
KL, KLC1, KLC2, KLC3, KLC4, KLF1, KLF10, KLF12, KLF13, KLF15, KLF16, KLF3, KLF5, KLF6, KLF7, KLF8, KLF9, KLHDC1, KLHDC10, KLHDC2, KLHDC3, KLHDC4, KLHDC8B, KLHDC9, KLHL10,
KLHL11, KLHL12, KLHL15, KLHL17, KLHL18, KLHL2, KLHL20, KLHL21, KLHL22, KLHL23, KLHL24, KLHL25, KLHL26, KLHL27, KLHL28, KLHL3, KLHL32, KLHL36, KLHL42, KLHL5, KLHL6, KLHL7, KLHL8, KLHL9, KLK4,
KLKP1, KLLN, KLRC2, KLRC4, KLRC4-KLRK1, KMT2A, KMT2C, KMT2D, KMT2E, KMT5A, KMT5B, KMT5C, KNL1, KNOP1, KNSTRN, KNTC1, KPNA1, KPNA2, KPNA3, KPNA4, KPNA5, KPNA6, KPNB1, KPTN, KRABD3,
KRABD4, KRAS, KRCC1, KREMEN1, KRI1, KRIT1, KRR1, KRT10-AS1, KRT17, KRT6A, KRTAP16-1, KRTCAP2, KSR1, KTI12, KTN1, KTN1-AS1, KXD1, KYAT1, KYAT3, KYNU, L1CAM, L2HGDH, L3HYPDH, L3MBTL2, L3MBTL3,
L3MBTL4, LACC1, LACTB, LACTB2, LAGE3, LAMA5, LAMB3, LAMC1, LAMP1, LAMP2, LAMP3, LAMTOR1, LAMTOR2, LAMTOR3, LAMTOR4, LAMTOR5, LANCL1, LANCL2, LAP3, LAPTM4A, LAPTM5, LARGE1, LARP1B, LARP4, LARP7,
LARS1, LARS2, LAS1L, LASP1, LAT2, LATS1, LATS2, LBH, LBR, LBX2, LCA5, LCA5L, LCK, LCLAT1, LCMT1, LCMT2, LCOR, LCORL, LCP1, LCP2, LCTL, LDAF1, LDAH, LDB1, LDHA,
LDHB, LDLR, LEF1, LEKR1, LEMD2, LEMD3, LENG1, LENG8, LENG9, LEO1, LEPR, LEPROT, LEPROTL1, LETM1, LETM2, LETMD1, LFNG, LGALS1, LGALS17A, LGALS3, LGALS3BP, LGALS8-AS1, LGI4, LGMN, LGR6,
LHFPL2, LHFPL6, LHFPL7, LHPP, LHX2, LIAS, LIAT1, LIG1, LIG3, LIG4, LILRB1, LILRB4, LIMA1, LIMD1, LIMD2, LIME1, LIMK1, LIMK2, LIMS1, LIN37, LIN52, LIN54, LIN7B, LIN7C, LIN9,
LINC00092, LINC00115, LINC00229, LINC00235, LINC00265, LINC00309, LINC00313, LINC00323, LINC00324, LINC00339, LINC00426, LINC00466, LINC00467, LINC00471, LINC00473, LINC00474, LINC00475, LINC00494, LINC00526, LINC00574, LINC00652, LINC01011, LINC01465, LINC01547, LINC01551,
LINC01555, LINC01600, LINC01621, LINC01816, LINC02210, LINC02389, LINC02716, LINC02875, LINC02909, LINC02913, LINC03033, LINC03040, LINC03042, LINGO1, LINS1, LIPA, LIPH, LIPT1, LIPT2, LITAF, LIX1L, LKAAEAR1, LLGL1, LLPH, LMAN1,
LMAN2, LMAN2L, LMBR1, LMBR1L, LMBRD1, LMBRD2, LMCD1, LMF2, LMLN, LMNA, LMNB1, LMNB2, LMNTD2, LMO1, LMO2, LMO4, LMOD3, LMTK2, LMTK3, LNP1, LNPEP, LNPK, LNX2, LOC100128076, LOC100128164,
LOC100128398, LOC100128682, LOC100129034, LOC100129361, LOC100129518, LOC100129917, LOC100130093, LOC100130238, LOC100130451, LOC100130691, LOC100130950, LOC100130987, LOC100130992, LOC100131289, LOC100131347, LOC100131496, LOC100131564, LOC100131655, LOC100132111, LOC100132352, LOC100132356, LOC100132891, LOC100133091, LOC100133286, LOC100133315,
LOC100134368, LOC100268168, LOC100270746, LOC100270804, LOC100272217, LOC100287015, LOC100287042, LOC100287944, LOC100288069, LOC100288181, LOC100288842, LOC100288846, LOC100289230, LOC100289361, LOC100289495, LOC100289511, LOC100289561, LOC100294362, LOC100379224, LOC100499194, LOC100499489, LOC100505478, LOC100505549, LOC100505622, LOC100505658,
LOC100505666, LOC100505715, LOC100505795, LOC100506023, LOC100506083, LOC100506207, LOC100506469, LOC100506474, LOC100506713, LOC100506746, LOC100506801, LOC100506804, LOC100506844, LOC100507053, LOC100507156, LOC100507217, LOC100507250, LOC100507346, LOC100507373, LOC100507462, LOC100507501, LOC100507557, LOC100507564, LOC100507577, LOC100507600,
LOC100507634, LOC100630918, LOC100630923, LOC100652770, LOC113230, LOC115110, LOC143666, LOC145783, LOC148413, LOC148696, LOC148709, LOC149950, LOC150776, LOC153684, LOC154761, LOC155060, LOC256880, LOC257396, LOC283194, LOC283335, LOC283710, LOC283731, LOC284009, LOC284023, LOC284080,
LOC284632, LOC284648, LOC284837, LOC284865, LOC284950, LOC285074, LOC285484, LOC285626, LOC285629, LOC285847, LOC286059, LOC286190, LOC286367, LOC339593, LOC339803, LOC339807, LOC339874, LOC344967, LOC374443, LOC389247, LOC391322, LOC399815, LOC400958, LOC401052, LOC401463,
LOC440028, LOC440600, LOC440700, LOC441242, LOC554206, LOC63930, LOC642846, LOC642852, LOC643201, LOC643339, LOC643542, LOC643770, LOC644656, LOC644961, LOC645513, LOC646626, LOC646903, LOC646938, LOC646999, LOC647323, LOC648691, LOC648987, LOC652276, LOC653486, LOC727710,
LOC728084, LOC728175, LOC728613, LOC728730, LOC728739, LOC728743, LOC728752, LOC729609, LOC730101, LOC730668, LOC81691, LOC90784, LOC91450, LOC93622, LOH12CR2, LONP1, LONP2, LONRF1, LOXL3, LPAR1, LPAR2, LPAR5, LPCAT1, LPCAT3, LPCAT4,
LPGAT1, LPIN1, LPIN2, LPIN3, LPP, LPP-AS2, LPXN, LRBA, LRCH1, LRCH3, LRCH4, LRFN4, LRG1, LRIF1, LRIG1, LRIG2, LRP1, LRP10, LRP11, LRP12, LRP5, LRP6, LRP8, LRPAP1, LRPPRC,
LRR1, LRRC1, LRRC14, LRRC20, LRRC23, LRRC25, LRRC27, LRRC28, LRRC32, LRRC34, LRRC37A3, LRRC40, LRRC41, LRRC42, LRRC43, LRRC45, LRRC46, LRRC47, LRRC49, LRRC4C, LRRC56, LRRC57, LRRC58, LRRC59, LRRC61,
LRRC73, LRRC8A, LRRC8B, LRRC8C, LRRC8C-DT, LRRC8D, LRRCC1, LRRFIP2, LRRIQ1, LRRIQ3, LRRK1, LRRK2, LRRN4, LRSAM1, LRTOMT, LRWD1, LSG1, LSM1, LSM10, LSM11, LSM12, LSM14A, LSM14B, LSM3, LSM4,
LSM5, LSM6, LSM7, LSP1, LSR, LSS, LTA4H, LTAP1, LTB4R, LTB4R2, LTBP1, LTBR, LTN1, LTO1, LTV1, LUC7L, LUC7L2, LUC7L3, LURAP1, LURAP1L, LUZP1, LUZP6, LXN, LY6E, LY6E-DT,
LY75, LY75-CD302, LY86, LY9, LY96, LYAR, LYL1, LYN, LYPD3, LYPLA1, LYPLA2, LYPLAL1, LYRM1, LYRM2, LYRM4, LYRM7, LYRM9, LYSET, LYSMD1, LYSMD3, LYSMD4, LYST, LZIC, LZTFL1, LZTR1,
LZTS2, M6PR, MAB21L3, MACC1, MACF1, MACIR, MACO1, MACROD1, MACROH2A1, MAD1L1, MAD2L1, MAD2L1BP, MADD, MAEA, MAF1, MAFA, MAFB, MAFF, MAFG, MAFG-AS1, MAFK, MAGED2, MAGEF1, MAGEH1, MAGI1,
MAGI3, MAGIX, MAGOH, MAGOHB, MAGT1, MAIP1, MAK, MAK16, MAL, MALAT1, MALSU1, MALT1, MAML1, MAML2, MAML3, MAMSTR, MAN1A1, MAN1A2, MAN1B1, MAN2A1, MAN2A2, MAN2B1, MAN2C1, MANBA, MANBAL,
MANEA, MANF, MAP10, MAP1LC3B, MAP1LC3B2, MAP1S, MAP2K1, MAP2K2, MAP2K3, MAP2K4, MAP2K5, MAP2K6, MAP2K7, MAP3K1, MAP3K10, MAP3K11, MAP3K12, MAP3K13, MAP3K14, MAP3K3, MAP3K4, MAP3K5, MAP3K6, MAP3K7, MAP3K8,
MAP3K9, MAP4, MAP4K1, MAP4K2, MAP4K3, MAP4K4, MAP4K5, MAP7D1, MAP9, MAPDA, MAPK1, MAPK11, MAPK13, MAPK14, MAPK1IP1L, MAPK3, MAPK6, MAPK7, MAPK8IP1, MAPK8IP3, MAPK9, MAPKAP1, MAPKAPK3, MAPKAPK5, MAPKAPK5-AS1,
MAPKBP1, MAPRE1, MAPRE2, MAPRE3, MAPT, MARCHF2, MARCHF3, MARCHF5, MARCHF6, MARCHF7, MARCHF8, MARCHF9, MARCKS, MARCKSL1, MARF1, MARK2, MARK3, MARS1, MARS2, MARVELD1, MAST2, MAST3, MASTL, MAT2A, MAT2B,
MATCAP1, MATCAP2, MATR3, MAU2, MAVS, MAX, MAZ, MB21D2, MBD1, MBD2, MBD3, MBD4, MBD5, MBD6, MBIP, MBLAC1, MBLAC2, MBNL1, MBNL2, MBOAT1, MBOAT2, MBOAT7, MBP, MBTD1, MBTPS1,
MBTPS2, MC1R, MC5R, MCAM, MCAT, MCCC1, MCCC2, MCEE, MCFD2, MCL1, MCM10, MCM2, MCM3, MCM3AP, MCM3AP-AS1, MCM4, MCM5, MCM6, MCM7, MCM8, MCMBP, MCMDC2, MCOLN1, MCOLN2, MCPH1,
MCRIP1, MCRIP2, MCRS1, MCTS1, MCU, MCUB, MCUR1, MDC1, MDFIC, MDH1, MDH1B, MDH2, MDM2, MDM4, MDN1, MDP1, ME1, ME2, MEA1, MEAF6, MEAK7, MECR, MED1, MED10, MED11,
MED12, MED13, MED14, MED15, MED16, MED17, MED18, MED19, MED20, MED21, MED22, MED23, MED24, MED25, MED26, MED27, MED28, MED29, MED30, MED31, MED4, MED6, MED7, MED8, MED9,
MEF2A, MEF2B, MEF2D, MEGF10, MEGF8, MEGF9, MEIG1, MEIS2, MELK, MELTF, MELTF-AS1, MEMO1, MEN1, MEOX1, MEPCE, MERTK, MESD, MESP1, MEST, METAP1, METAP1D, METAP2, METRN, METTL1, METTL13
